Vasculature-artery endothelial cell
Homo sapiens, Harmonizome dataset Tabula Sapiens Gene-Cell Associations

artery endothelial cell from vasculature associated with CL_1000413 (Tabula Sapiens)

Set type: cell type
Association: gene-cell type associations by differential expression of gene across cell types
Measurement: gene expression by RNA-seq

Genes (100):
GJA5, SSUH2, ARL15, BMX, DHH, IGFBP3, FSCB, SEMA3G, SSTR1, DOCK9, PAGE1, AFAP1L2, THSD7A, JAG2, DKK2, FAM124B, HEY1, PIK3R3, TIE1, ABCB1, PTPRB, HEG1, EPAS1, NOTCH4, NKAIN2,
GFOD1, ITGA9, RPGR, PODXL, JAM2, EFNB2, RUNDC3B, KCNN3, PECAM1, CLDN5, MCTP1, CRYBG3, CXCL12, MECOM, GJA4, NHERF2, XAF1, PKN3, ICAM2, BMP6, FAT4, EPHA4, ST8SIA6, HIP1, RNF144B,
FAM107A, SHE, CTTNBP2NL, LTC4S, EDN1, RDX, ADAM15, NHSL2, KCTD12, F8, CAV1, SYNE2, GPER1, PREX2, A2M, KCNJ2, TACC1, MOBP, PALMD, IFI27, SOCS2, MMRN2, UTRN, ACE, ADAMTS6,
DGKE, ANKRD29, TMTC1, STOM, ARAP3, PDZD2, MYCT1, EGFL7, SLC16A14, BMPR2, LRRC32, TSPAN7, CNTNAP3B, NRN1, PTPRM, HYAL2, S1PR1, CDH5, NPDC1, TNFRSF8, DLL4, JAG1, APOLD1, VEGFC, ENG
